synapse pruning
Bos taurus, Gene Ontology annotations

A cellular process that results in the controlled breakdown of synapse. After it starts the process is continuous until the synapse has disappeared.

Identifier: GO:0098883
Synonyms: synapse clearance; synapse disassembly; synapse elimination; synapse removal
Parent terms: is a synapse organization; is a cell junction disassembly
Child terms with annotated genes: complement-mediated synapse pruning (1)
Aspect: biological process
Evidence codes: IEA electronic annotation; ISS sequence or structural similarity

Genes annotated directly (5):
- XKR8 (XK related 8): involved in, IEA
- CASP3 (caspase 3): involved in, IEA; ISS
- C1QB (complement C1q B chain): involved in, IEA
- CX3CR1 (C-X3-C motif chemokine receptor 1): involved in, ISS; IEA
- EPHA4 (EPH receptor A4): involved in, IEA

Further genes annotated to more specific terms (1):
- C3 (complement C3)
